Moyamoya Disease 7
Rattus norvegicus, Rat Genome Database disease ontology annotations

A cerebrovascular disease that leads to strokes and neurologic deficits. Caused by heterozygous mutation in the ANO1 gene on chromosome 11q13.

Identifier: DOID:9005419
Synonyms: MYMY7
Parent terms: is a Moyamoya disease
Evidence codes: ISO sequence orthology

Genes annotated directly (1):
- Ano1 (anoctamin 1): ISO from OMIM; ISO from ClinVar PMID:25741868
